# HS840T

Organism: Homo sapiens
Source: Harmonizome dataset CCLE Cell Line Gene CNV Profiles
Set type: cell line
Association: gene-cell line associations by copy number variation of gene across cell lines
Measurement: copy number variation by microarray

disease: papilloma (Cell Line Ontology, CLO_0004149)

High copy number (5):
CCDC60, ESR1, ARHGEF5, ARHGEF34P, OR2A7

Low copy number (34):
- AP1M1 (adaptor related protein complex 1 subunit mu 1)
- ABHD3 (abhydrolase domain containing 3, phospholipase)
- C2orf69 (chromosome 2 open reading frame 69)
- RIMS1 (regulating synaptic membrane exocytosis 1)
- MYO9A (myosin IXA)
- C1QTNF3-AMACR (C1QTNF3-AMACR readthrough (NMD candidate))
- HSD52 (uncharacterized LOC729467)
- SCIMP (SLP adaptor and CSK interacting membrane protein)
- RAPGEF4 (Rap guanine nucleotide exchange factor 4)
- TBCK (TBC1 domain containing kinase)
- UBE2G1 (ubiquitin conjugating enzyme E2 G1)
- LOC100130950
- FOXP1 (forkhead box P1)
- CALB2 (calbindin 2)
- WDR4 (WDR4 tRNA N7-guanosine methyltransferase non-catalytic subunit)
- LINC02914 (long independently transcribed non-coding RNA 2914)
- LOC100134317
- LINC00665 (long independently transcribed non-coding RNA 665)
- ERICH6B (glutamate rich 6B)
- TG (thyroglobulin)
- PCYT1B (phosphate cytidylyltransferase 1B, choline)
- PIGN (phosphatidylinositol glycan anchor biosynthesis class N)
- OSBPL6 (oxysterol binding protein like 6)
- LINC01194 (long independently transcribed non-coding RNA 1194)
- CDC73 (cell division cycle 73)
- TBC1D3C (TBC1 domain family member 3C)
- CCL4L2 (C-C motif chemokine ligand 4 like 2)
- CCL4L1 (C-C motif chemokine ligand 4 like 1)
- MAP3K9 (mitogen-activated protein kinase kinase kinase 9)
- BOK-AS1 (BOK antisense RNA 1)
- RHD (Rh blood group D antigen)
- CCL3L3 (C-C motif chemokine ligand 3 like 3)
- CCL3L1 (C-C motif chemokine ligand 3 like 1)
- CHN2 (chimerin 2)
